Transcription factor: DEAF1 (DEAF1 transcription factor)
Species: Homo sapiens
Database: ChEA3 tissue library, brain
Content: genes co-expressed with the factor in samples of this tissue

Co-expressed genes (300):
SEPTIN5, FKBP8, PSD, PDZD4, SLC22A17, TMEM59L, ABHD8, RUNDC3A, THRA, IGSF8, JPH3, DMTN, BRSK1, MAPK8IP1, SNCB, SCAMP5, MAP3K10, DLG4, EEF1A2, PRKAR1B, GRK2, TLE5, FAIM2, MAPRE3, FBXL16,
GIT1, GDI1, KIFC2, APBB1, RAB3A, SYN1, DIRAS1, PACSIN1, KCNAB2, NSMF, JPH4, DGKZ, APLP1, CLIP3, WBP2, SPRYD3, SNPH, ITPK1, KLC2, ASPNAT, CA11, FBXO41, ADAP1, UNC5A, PHYHIP,
PPP2R5B, SLC25A23, NRXN2, HCN2, PRRT1, ADGRL1, SLC8A2, NEURL1, IQSEC3, ADGRB2, ATP6V0E2, SLC17A7, LMTK3, SHISA4, KNDC1, GNAO1, SYNGR1, PIP5K1C, NCDN, ST6GALNAC6, PRKCG, PALM, AGAP3, TNFSF12, PPFIA3,
TOLLIP, TOM1L2, ARHGDIG, SV2A, MAPK8IP2, SIRPA, RP5-1187M17.10, STMN3, NPTXR, KIF1A, NDRG2, KLHDC3, LYNX1, STX1B, NCS1, CAMK2B, TMEM151B, AJM1, CEP170B, MAPK8IP3, GPR162, KCNJ9, NAPA, PRKCZ, GRINA,
ZER1, CPLX2, LY6H, EVI5L, CBX7, CLSTN1, ARHGEF4, PCSK1N, CALY, ITM2C, CAMTA2, NBL1, CEND1, PPP1R9B, ABTB1, NRGN, GABBR1, CLSTN3, ATP6V1G2, CASKIN1, YPEL3, B4GAT1, IQSEC2, SYP, PNCK,
ARF3, ATP1A3, PDXP, FAM163B, IQSEC1, NYAP1, SLC6A17, MGLL, TUBB4A, TNK2, VAMP2, FXYD1, GOLGA7B, CDK5R2, LRRC4B, KCNH3, ADORA1, BEGAIN, CTSF, MAP1LC3A, ADAM11, TMEM151A, LGI3, SPOCK2, DNM1,
PANX2, DNAJB2, AC255361.1, NDRG4, MTSS2, ROGDI, TPPP, CNTNAP1, MINK1, ARHGEF25, SYT7, ABCA3, RUSC2, NPDC1, PNMA8B, CALM3, FAM131B, SYNPO, ZNF358, MAPT, HDAC5, ALDOC, B3GAT1, DLGAP3, HPCA,
BTBD2, STXBP1, RHBDL1, CLIP2, DDN, KCNJ4, FBXO44, MEF2D, MTCH1, PITPNM3, PPP2R2C, ENO2, ASPHD1, REEP2, RAP1GAP, KCNC3, PIANP, PRRT2, HR, RASD2, SRCIN1, EPHB6, NGEF, RPH3A, DNAJC5,
NRSN2, CPLX1, GABRD, FAM107A, PTGDS, SH3GLB2, PLEKHM2, OGDHL, SLC6A1, MAPK3, TTC9B, MGAT5B, HRH3, SCN1B, GSK3A, AIFM3, CHRM1, GALNT9, SULT4A1, KIF5A, ACO2, PLEKHB1, TMCC2, SHISA7, ATP13A2,
PPP1R12C, STX1A, EPB41L1, TMEM130, CDH22, DUSP26, SLC6A7, PNPLA6, RAPGEFL1, SHANK1, KCNF1, SLC12A5, ATN1, CACNG7, ABR, BIN1, THY1, NR1D1, PEA15, RIMS4, CRTC1, ARHGAP23, ITPKA, CABP1, GAS2L1,
CBX6, RNF208, SCAF1, RAB6B, TUBA4A, DKK3, CACNB1, MT-ND3, EXTL1, ZBTB4, RTN1, LHFPL4, GNG7, PTK2B, CD99L2, ELFN2, FBXO2, DUSP8, YWHAH, AGAP2, ATXN7L3, ATP6V0A1, PTPA, HAPLN4, SLC25A22,
TESK1, CAMKK1, CTIF, CRY2, ATP6AP1, DCTN1, RIMS3, CAMKK2, PPP1R1B, CACNG3, SCN2B, CAMK2N2, OLFM1, MGAT3, SCRT1, TMEM240, PDE4A, TEF, CLPTM1, USF2, SPTBN2, SBF1, CARMIL2, CACNA1I, CTXN1
